increased circulating free fatty acid level
Mus musculus (genes given as human orthologs), Harmonizome dataset MPO Gene-Phenotype Associations

higher than normal levels of the fatty acids which occur in plasma as a result of lipolysis in adipose tissue or when plasma triacyglycerols are taken into tissues (Mammalian Phenotype Ontology, MP_0001554)

Link: http://www.informatics.jax.org/searches/Phat.cgi?id=MP:0001554
Set type: phenotype
Association: gene-phenotype associations from phenotyping studies of knockout mice
Measurement: association by various assays depending on phenotype

Genes (61):
ACADL, ADCYAP1, ADIPOQ, ANGPTL6, ANKRD26, APC, BCO1, BSCL2, C3, CAVIN1, CCDC120, CCDC80, CD36, CPT1A, CSF2, CYB561, EPM2A, FABP3, FGF21, FOXA2, G0S2, GCK, GNAS, HADH, HADHA,
HRH1, IRS1, IRS2, KDM3A, LDLR, LEPR, LIPA, LIPE, LONRF3, MC4R, MGAT4A, MTRF1L, MYO7A, NCOR1, NMU, NOS3, NPY1R, NRCAM, OSMR, PDE3B, PDK4, PEX11A, PLIN5, PPARA, PPARG,
PPARGC1B, PRKAA2, PRKCI, PRPSAP2, SGMS2, TBC1D4, THEM5, TLR2, TXNIP, TYK2, ZEB1
